Drugs and their targets in the Therapeutic Target Database (DSigDB)
Organism: Homo sapiens

2-BROMOPHENOL: inhibitor of TYMS
LY3: inhibitor of TYMS
TOSYL-D-PROLINE: inhibitor of TYMS
6-ETHYL-5-PHENYLPYRIMIDINE-2,4-DIAMINE: inhibitor of TYMS
5,10-Methylene-6-Hydrofolic Acid: inhibitor of TYMS
CHEMBL1269400: inhibitor of TYR
5-(4-Pyridyl)-1,3,4-oxadiazole-2-thiol: inhibitor of TYR
askendoside B: inhibitor of TYR
CHEMBL197892: inhibitor of TYR
1-hydroxy-3-(4-nitrophenyl)urea: inhibitor of TYR
gamma-Thujaplicin: inhibitor of TYR
CHEMBL383563: inhibitor of TYR
CHEMBL1269350: inhibitor of TYR
CHEMBL246045: inhibitor of TYR
Hydrazinecarbothioamide, 2-cyclopentylidene-: inhibitor of TYR
CHEMBL244249: inhibitor of TYR
1-Propylidenethiosemicarbazide: inhibitor of TYR
CHEMBL608132: inhibitor of TYR
1-Ethylidenethiosemicarbazide: inhibitor of TYR
Cardol triene: inhibitor of TYR
Monobenzone: inhibitor of TYR; drug s of TYR
CHEMBL256866: inhibitor of TYR
4-(5-mercapto-1,3,4-oxadiazol-2-yl)phenol: inhibitor of TYR
CHEMBL1163927: inhibitor of TYR
CHEMBL466982: inhibitor of TYR
CHEMBL272957: inhibitor of TYR
3',4',7-Trihydroxyisoflavone: inhibitor of TYR
kojic acid: inhibitor of TYR
CHEMBL428756: inhibitor of TYR
CHEMBL437510: inhibitor of TYR
5-benzyl-1,3,4-oxadiazole-2-thiol: inhibitor of TYR
CHEMBL259768: inhibitor of TYR
CHEMBL459604: inhibitor of TYR
7,8,4'-Trihydroxyisoflavone: inhibitor of TYR
Broussonin C: inhibitor of TYR
CHEMBL221291: inhibitor of TYR
CHEMBL262340: inhibitor of TYR
CHEMBL371723: inhibitor of TYR
KAZINOL S: inhibitor of TYR
4,4'-Dihydroxychalcone: inhibitor of TYR
